apoptotic process involved in development
Drosophila melanogaster, Gene Ontology annotations

Any apoptotic process that is involved in anatomical structure development.

Identifier: GO:1902742
Synonyms: apoptotic cell death involved in anatomical structure development; apoptotic cell death involved in development of an anatomical structure; apoptotic process involved in anatomical structure development; apoptotic process involved in development of an anatomical structure; apoptotic programmed cell death involved in anatomical structure development; apoptotic programmed cell death involved in development of an anatomical structure
Parent terms: is a apoptotic process; part of anatomical structure development
Child terms with annotated genes: nurse cell apoptotic process (11); apoptotic process involved in morphogenesis (1)
Aspect: biological process
Evidence codes: IBA biological aspect of ancestor

Genes annotated directly (2):
- CG32579 (uncharacterized protein): involved in, IBA
- CG18635 (uncharacterized protein): involved in, IBA

Further genes annotated to more specific terms (12):
Debcl cathD Strica spin Dronc Drep1 Dcp-1 lola Drice Atg1 DNaseII Dp
